# chr8 78935970 78936139

Organism: Sus scrofa
Source: miEAA, miRBase Cluster precursor

microRNAs (1):
- ssc-mir-10389
